postsynaptic neurotransmitter receptor activity
Xenopus tropicalis, Gene Ontology annotations

Neurotransmitter receptor activity occurring in the postsynaptic membrane during synaptic transmission.

Identifier: GO:0098960
Synonyms: neurotransmitter receptor activity involved in chemical synaptic transmission
Parent terms: is a neurotransmitter receptor activity
Child terms with annotated genes: dopamine neurotransmitter receptor activity (6); acetylcholine receptor activity (18); acetylcholine-gated monoatomic cation-selective channel activity (19)
Aspect: molecular function
Evidence codes: IEA electronic annotation

Genes annotated directly (1):
- chrne (cholinergic receptor, nicotinic epsilon): enables, IEA

Further genes annotated to more specific terms (30):
- chrna9 (cholinergic receptor, nicotinic alpha 9)
- LOC100490372 (octopamine receptor)
- chrm4 (cholinergic receptor, muscarinic 4)
- chrna2 (cholinergic receptor, nicotinic alpha 2)
- LOC101732933
- chrna5 (cholinergic receptor nicotinic alpha 5 subunit)
- LOC100487782 (neuronal acetylcholine receptor subunit alpha-7)
- drd4 (dopamine receptor D4)
- chrna4 (cholinergic receptor, nicotinic alpha 4)
- chrm1 (cholinergic receptor, muscarinic 1)
- chrm2 (cholinergic receptor, muscarinic 2)
- chrna7 (cholinergic receptor, nicotinic alpha 7)
- drd5 (dopamine receptor D5)
- LOC116411747 (histamine H3 receptor-like)
- chrng (cholinergic receptor, nicotinic gamma)
- chrna6 (cholinergic receptor, nicotinic alpha 6)
- chrna10 (cholinergic receptor nicotinic alpha 10 subunit)
- chrna1.2 (cholinergic receptor, nicotinic, alpha 1 (muscle), gene 2)
- chrnb4 (cholinergic receptor, nicotinic beta 4)
- chrna1 (cholinergic receptor, nicotinic alpha 1)
- chrm5 (cholinergic receptor, muscarinic 5)
- drd1c (D(1C) dopamine receptor)
- chrm3 (cholinergic receptor, muscarinic 3)
- chrnd (cholinergic receptor, nicotinic delta)
- chrnb2 (cholinergic receptor nicotinic beta 2 subunit)
- drd2 (dopamine receptor D2)
- chrnb1 (cholinergic receptor, nicotinic beta 1)
- chrna3l (cholinergic receptor, nicotinic alpha 3 like)
- drd1 (dopamine receptor D1)
- chrnb3 (cholinergic receptor, nicotinic beta 3)
